microRNA set: UCCAUGC
Species: Homo sapiens
Database: miEAA, miRBase Seed family mature

microRNAs (1):
hsa-miR-5581-3p
